Activation of Na-permeable kainate receptors
Rattus norvegicus, Reactome, Enrichment Map gene sets

Identifier: R-RNO-451307.1
Note: members projected from human orthologs

Genes (2):
- Grik2 (glutamate ionotropic receptor kainate type subunit 2)
- Grik1 (glutamate ionotropic receptor kainate type subunit 1)
